Set: HP_FETAL_ONSET
Species: Homo sapiens
Database: MSigDB 2026.2.Hs, Human Phenotype Ontology
Description: Fetal onset. Onset prior to birth but after 8 weeks of embryonic development (corresponding to a gestational age of 10 weeks). [https://orcid.org/0000-0002-7744-1790]
Exact source: HP:0011461

Members (246):
SOX18, SERPINH1, MED16, ALX4, CLPB, ASPM, DST, IARS1, ALG1, MDFIC, SCN5A, RNF2, RAB34, INPP4A, COX16, SYNE1, IL6ST, CPT2, ADCY6, FGF4, ARID2, SHQ1, DEF6, COL2A1, KDELR2,
FARSA, FH, PIGA, RPL10, NUP155, HERC2, TBC1D32, TOGARAM1, CRB2, LSM7, CREB3L1, CNTNAP1, MAU2, RAC1, RIPK4, NEXN, NSD1, PI4KA, MRPS22, L1CAM, LBR, DEPDC5, P3H1, MEGF10, CRNKL1,
CC2D2A, SKIC2, TXNDC15, FAAP100, TPM1, COQ4, MSL2, SRSF1, PLG, CRLS1, ADGRG6, PDX1, EXOC3L2, TMEM216, KIAA0753, DONSON, RPL26, CHD7, CUL7, PWRN1, GNPTAB, FGFR3, LMNA, FKBP14, PAICS,
SNORD115-1, ALG8, PLCH1, SCN4A, NOS3, EMILIN1, KCNK3, MYH11, GTPBP2, FARSB, CPSF3, OBSL1, ZMPSTE24, TBXT, SDHD, STT3B, RECQL4, USP18, PYCR1, POMK, SRPK3, DNM1L, DYNC2LI1, PRIM1, GINS1,
PWAR1, IFNG, RRAGC, ESAM, NADK2, FZR1, KIF14, BRD4, KIDINS220, CHRNG, MKRN3, SDHA, RNU4-2, KDM6A, TRAIP, RYR1, ERF, GLDN, SOX10, PLOD3, CIROZ, TCTN3, CALM2, NRAS, BMPER,
STRA6, MESP2, TAF2, TOP2B, SLC30A9, DMRT2, UNC13A, B4GAT1, LGI4, NUP88, ZIC3, NDUFB11, MCM10, EXOC7, SYT2, LMOD1, MKS1, SUPT7L, KLF1, COASY, PRRX1, WDR4, TSC2, WSB2, MAP3K7,
TBX5, TRPV6, NEK8, MYRF, DVL1, SMAD2, RPS6KC1, ASNS, KMT2D, CENPE, HIVEP2, XYLT1, TM2D3, KMT2B, SNORD116-1, EZH2, PPIB, SNAPIN, CDK4, DLL3, GUSB, ZSWIM6, PLXND1, SC5D, TNNT2,
ZRSR2, SOS1, MPDZ, UBR1, WNT3, MAGEL2, MMADHC, ERCC5, THOC2, SLC12A1, COX18, EXOSC9, ZNF526, ATP1A2, WDR19, ITGAV, TRIP11, RNU6ATAC, LDB3, VRK1, GBE1, B9D1, GRIP1, CCDC134, CDC42BPB,
SNAP25, DCC, CCDC88C, KIF7, GFRA1, ACTG2, TRA2B, TNFRSF11A, PLEC, FLNA, IFIH1, PPP1CB, SLC35D1, PIGG, DHDDS, COG8, RMRP, CHUK, LZTR1, KIF5C, PRKAG2, WT1, SIN3A, ZFPM2, GBA1,
CHD8, FTO, THSD1, NPAP1, OPA1, PPP3CA, NDUFB7, KIF20A, ROBO1, SLC25A19, SLC35A3, ACTA1, B9D2, ZIC2, TWIST2, ERCC8, BNIP1, NSD2, TBX18, BICD2, RAD21
